Organism: Mus musculus
Source: Gene Ontology annotations
Aspect: cellular component
Evidence codes: IBA biological aspect of ancestor; IDA direct assay; IEA electronic annotation; IMP mutant phenotype; ISO sequence orthology; ISS sequence or structural similarity

Genes annotated directly (40):
- Acp3 (acid phosphatase 3): located in, IDA PMID:17658863
- Acta1 (actin alpha 1, skeletal muscle): located in, ISS (part of mesenchymal stem cell)
- Acta2 (actin alpha 2, smooth muscle, aorta): located in, ISS (part of mesenchymal stem cell)
- Actc1 (actin, alpha, cardiac muscle 1): located in, ISS (part of mesenchymal stem cell)
- Actg2 (actin, gamma 2, smooth muscle, enteric): located in, ISS (part of mesenchymal stem cell)
- Cdk5 (cyclin dependent kinase 5): located in, IDA PMID:12496365
- Cxadr (coxsackie virus and adenovirus receptor): located in, IDA (part of hippocampal neuron) PMID:10814828
- Dnali1 (dynein, axonemal, light intermediate polypeptide 1): located in, IDA (part of neuroblast (sensu Vertebrata)) PMID:16496424
- Dync1h1 (dynein cytoplasmic 1 heavy chain 1): located in, IDA (part of neuroblast (sensu Vertebrata)) PMID:16496424
- Dync2i2 (dynein 2 intermediate chain 2): located in, IMP PMID:28379358; IEA
- Enah (ENAH actin regulator): located in, IDA (part of CNS neuron (sensu Vertebrata); part of hippocampus) PMID:10069337; IDA PMID:15148305; IEA
- Ermn (ermin, ERM-like protein): is active in, IBA | located in, IDA (part of oligodendrocyte) PMID:16421295
- Ezr (ezrin): is active in, IBA | located in, ISO; IEA
- Fat1 (FAT atypical cadherin 1): located in, IDA PMID:15148305
- Fgd4 (FYVE, RhoGEF and PH domain containing 4): located in, IDA PMID:11527409; IEA
- Fgf13 (fibroblast growth factor 13): located in, IDA PMID:22726441; IEA
- Fscn1 (fascin actin-bundling protein 1): is active in, IBA | located in, IDA PMID:15294161; IDA PMID:17671164; IDA PMID:24720729; IEA; 1 more
- Fscn3 (fascin actin-bundling protein 3): is active in, IBA
- Gpm6a (glycoprotein m6a): is active in, IBA | located in, ISS; IEA; ISO
- Msn (moesin): is active in, IBA | located in, IEA; ISO
- Myo10 (myosin X): is active in, IBA | located in, IDA (part of neuron) PMID:16371656
- Myo1b (myosin IB): located in, ISS; ISO
- Myo1g (myosin IG): located in, IDA (part of B cell) PMID:24310084
- Myo3a (myosin IIIA): located in, ISS; ISO
- Nf2 (neurofibromin 2): is active in, IBA | located in, IDA PMID:9563848
- Palm (paralemmin): is active in, IBA | located in, IDA PMID:18287537
- Pdpn (podoplanin): located in, IDA PMID:10574709
- Ppp1r9a (protein phosphatase 1, regulatory subunit 9A): located in, IDA PMID:15996550; ISO
- Ppp1r9b (protein phosphatase 1, regulatory subunit 9B): is active in, IBA | located in, IDA PMID:15996550; IEA; ISO
- Rdx (radixin): is active in, IBA | located in, IDA (part of thyroid follicular cell) PMID:21047789; IDA PMID:9563848; ISO; IEA
- Samd14 (sterile alpha motif domain containing 14): is active in, IBA
- Scimp (SLP adaptor and CSK interacting membrane protein): colocalizes with, IMP PMID:28098138 | located in, IEA
- Tenm2 (teneurin transmembrane protein 2): located in, ISS; IEA
- Tm4sf19 (transmembrane 4 L six family member 19): located in, IDA PMID:38016540; IEA
- Tubb3 (tubulin, beta 3 class III): located in, IDA PMID:28483977; IEA
- Twf1 (twinfilin actin binding protein 1): located in, IDA PMID:12807912; IEA
- Twf2 (twinfilin actin binding protein 2): located in, IDA PMID:12807912; IEA
- Unc5c (unc-5 netrin receptor C): located in, IDA PMID:28483977; IEA
- Vasp (vasodilator-stimulated phosphoprotein): located in, IDA PMID:15148305; IDA PMID:15294161; IEA
- Vil1 (villin 1): located in, IDA PMID:16008578; IEA; ISO

Genes annotated directly: located in, ISO; IEA (5):
- Epha4 (Eph receptor A4)
- Trpv4 (transient receptor potential cation channel, subfamily V, member 4)
- Cd302 (CD302 antigen)
- Cfl1 (cofilin 1, non-muscle)
- Rapgef3 (Rap guanine nucleotide exchange factor (GEF) 3)

Genes annotated directly: located in, IEA; ISO (7):
- Actn2 (actinin alpha 2)
- Cdc42 (cell division cycle 42)
- Dag1 (dystroglycan 1)
- Dmd (dystrophin, muscular dystrophy)
- Iqgap2 (IQ motif containing GTPase activating protein 2)
- Itgb1 (integrin beta 1 (fibronectin receptor beta))
- Utrn (utrophin)

Genes annotated directly: located in, IEA (18):
Abi1, Abi2, Adgra2, Arl4c, B4galt1, Baiap2, Def6, Farp1, Fmr1, Igf2bp1, Inppl1, Ly6g6d, Myo6, Ngdn, Nherf1, Nos1ap, Tiam2, Ube2q1

Genes annotated directly: located in, ISO (14):
Vamp7, Crp, Dbn1, Ptprz1, Kcnn3, Lrrc7, Washc1, Sdc3, Srcin1, Itga6, Palld, Lcp1, Snap25, Vcam1

Genes annotated directly: located in, ISS; IEA; ISO (8):
- Mtm1 (X-linked myotubular myopathy gene 1)
- Ripor2 (RHO family interacting cell polarization regulator 2)
- Spata13 (spermatogenesis associated 13)
- Shtn1 (shootin 1)
- Kitl (kit ligand)
- Podxl (podocalyxin-like)
- Spef1 (sperm flagellar 1)
- Rufy3 (RUN and FYVE domain containing 3)

Further genes annotated to more specific terms (31):
Abitram, Ap2a1, App, Akap5, Cyfip1, Gap43, Ttyh1, Nsf, Itga3, Morn4, Antxr1, Ube2k, Osbpl3, Ninj1, Itgb3, Myo9b, Apbb1, Myo3b, Src, Fzd9, Nlgn1, Fzd3, Myo5a, Syne2, Tbc1d10c,
Cib1, Cnp, Itgav, Ephb1, Map2, Arf6

GO term: filopodium
Thin, stiff, actin-based protrusion extended by the leading edge of a motile cell such as a crawling fibroblast or amoeba, or an axonal or dendritic growth cone, or a dendritic shaft.
Identifier: GO:0030175
Parent terms: is a actin-based cell projection
Child terms with annotated genes: filopodium membrane (20); filopodium tip (20); dendritic filopodium (5); growth cone filopodium (4)
